# TG(18:1(11Z)/22:4(7Z,10Z,13Z,16Z)/20:4(8Z,11Z,14Z,17Z))

Organism: Homo sapiens
Source: Harmonizome dataset HMDB Metabolites of Enzymes
Set type: metabolite
Association: protein-metabolite associations by manual literature curation
Measurement: association by literature curation

Genes (34):
APOA1, APOA4, APOA5, APOB, APOC3, APOE, CD36, CEL, CES1, CETP, CPT1A, CPT1B, CPT2, DGAT1, DGAT2, LIPA, LIPC, LIPE, LIPF, LIPG, LPL, MGLL, MOGAT1, MOGAT2, MOGAT3,
MTTP, P4HB, PLB1, PNLIP, PNLIPRP1, PNLIPRP2, PNPLA3, PNPLA4, SLC27A1

Link: http://www.hmdb.ca/metabolites/HMDB49529
